# cherubism

Organism: Homo sapiens
Source: GenCC gene-disease validity submissions

Genes (1):
- SH3BP2 (SH3 domain binding protein 2): strong (autosomal dominant, Labcorp Genetics (formerly Invitae)) PMID:11381256 PMID:12900899; supportive (autosomal dominant, Orphanet); strong (autosomal dominant, PanelApp Australia) PMID:11381256 PMID:20301316; limited (autosomal dominant, G2P) PMID:11381256

Identifier: MONDO:0007315
